Organism: Homo sapiens
Source: ChEA3 tissue library, osteoblast
Content: genes co-expressed with the factor in samples of this tissue

Co-expressed genes (300):
RP11-290L1.6, RP1-229K20.9, RP11-648M2.1, AP1S2P1, MIX23P2, IL17A, IZUMO3, RP11-408E1.1, RP11-686D22.2, RP11-77B22.1, RP3-406C18.1, WBP1LP12, RP3-452M16.1, MTND1P28, PDCL2, BCAS2P1, CSN1S1, CFHR5, DEFB136, SLC25A6P1, RP1-102G20.2, RP11-737G21.1, RP11-143H17.1, RP11-503I22.2, TRAV36DV7,
NUTF2P8, SMR3B, OR4A8, MTND4P20, KRTAP20-1, KRTAP20-4, RP13-75G22.1, NT5C1A, LIPF, HMGN2P19, MMD2, RP11-367J7.4, HNRNPA1P63, RP11-174O3.4, KRTAP20-2, RP11-313E19.1, RP11-440E5.1, RPS6P7, RP11-259G18.3, GMCL1P2, RP11-666O2.4, ETF1P1, SCP2D1, SLC25A5P7, RP11-249C24.12,
GS1-531I17.2, RPL21P9, RP11-599B13.9, OSTCP4, CCT7P2, RBM17P1, TUBBP9, IGHV1OR16-1, OR13D1, KLHL1, RP4-592A1.4, ACY3, MTCO1P51, RP11-747H12.5, COX4I2, SNRPCP15, LL0XNC01-138C3.2, RPS14P8, RP11-318A15.7, TRIM64, CHRM3, SNX18P25, CTC-554D6.1, RPL23AP23, CD2,
FAM180A, CYCSP32, RP11-95M15.2, SAGE4P, HSPE1P9, OR56B1, RP11-364M6.1, SEL1L2, PCDH20, TBX21, AL928654.7, RPL11P5, PRSS3P4, RP11-548K12.7, TPI1P4, USP17L3, TNMD, SPTSSB, BANF1P4, TRPC6, STBD1, MYH11, VENTXP6, MOCS1P1, RP3-522D1.2,
ENTPD1, RP11-322A17.1, P2RY14, C5orf58, LY6K, RP11-62H7.2, RPL23AP83, IL17RE, DPEP3, RP11-692E14.1, GAPDHP59, ACAN, KIRREL3, RP11-46A10.8, C3orf70, TPPP, RP11-533K11.1, RP11-305O4.2, WFDC1, SUSD5, EPPK1, HBD, RP13-77O11.11, SEPTIN7P5, TUBA3E,
RP11-112J1.3, ATP2B2, IGKV1OR1-1, OR52Y1P, P2RY12, NTF6G, SAPCD2P1, MTND4P7, MKNK2P1, TUBB3P1, KRTAP6-1, RP5-854E16.2, ELOBP2, RPE65, RP11-397G5.2, CTD-2006C1.10, OR7E105P, SLC38A11, WBP1LP6, GPR183, MMP26, RP11-93I21.2, SLC2A2, FOXL1, KB-1125A3.10,
GABRA6, HNRNPA3P6, LRRN4, RRM2P2, HTR1B, AC023347.2, PRPF38AP1, MAEL, ST13P20, LIMS4, CTD-2560C21.1, GAPDHP75, CICP20, GALNTL6, NRBF2P3, EPHB1, TPSP2, KCNMB1, PGK2, RHEBP3, CYP4F23P, TRIM36, AKAP4, RPL12P30, H3-4,
PDCL2P2, RP11-274B21.13, RBMX2P3, RP11-383F6.1, GMFG, CRIP1, SNTA1, SHC4, RP11-169L17.5, SEPTIN2P1, RP11-302K17.4, ASB2, FREM3, ITGB1BP2, APBA1, HMGB3P3, AC073621.2, SLC25A6P5, AKAP6, POPDC2, WDR49, RP11-629O1.3, RP11-368P15.1, UBE2Q2P12, KRT18P42,
PPIAP32, AC068657.2, CEACAM20, RAB3B, AFAP1L1, PKMP4, HERC3, IPCEF1, SH2D5, RP11-592H6.3, RP11-799D4.1, NPM1P52, GRK2, KRTAP7-1, CENPIP1, KRT8P32, FAM151A, ECM1, RP11-798K23.5, LYVE1, RP11-368P15.2, RP11-18O15.1, PTGER3, TRAV39, RP11-707E21.1,
SEMG1, IGKV1D-37, MTCO1P7, SLC9B1P1, TRAV15, RP11-107C16.2, RP11-10A14.8, RP11-232A1.2, MYO9B, OR4G1P, MTND5P31, RP11-249L12.1, RP11-792A8.1, AC007322.3, AC010086.5, AC140725.8, ARL2BPP3, CDY3P, CH507-254M2.6, COX5BP8, CTB-179I1.2, CTC-457E21.10, CTD-2272G21.3, DEFB126, FABP5P4,
FMO10P, GU182343.7, H2AC2P, IGHV3OR16-9, IGLV2-14, KRTAP10-3, MRPS33P4, MT4, MTCO3P28, MTND1P22, MTND6P10, NDUFA5P10, OFD1P10Y, OR10X1, OR13F1, OR14C36, OR2T1, OR4D5, OR4R3P, OR56B3P, OR5BP1P, OR9G1, OSBPL9P1, POLR2KP2, RBMY2NP,
RP1-52J10.9, RP1-92C4.1, RP11-1058G23.1, RP11-1072N2.2, RP11-119F7.6, RP11-163O19.10, RP11-212J19.1, RP11-21I4.3, RP11-341A22.1, RP11-370P15.1, RP11-405P11.1, RP11-536C10.11, RP11-707M1.7, RP11-80F22.8, RP11-864G5.7, RP5-1004I9.2, RPL32P35, RPL39P29, SIGLEC7, SIGLEC26P, SIGLEC28P, SPINT5P, SPRR1B, TP53TG3GP, TPMTP3

Transcription factor: NKX6-3 (NK6 homeobox 3)
